HNRNPL (heterogeneous nuclear ribonucleoprotein L)
Homo sapiens, ChIP-Atlas target genes

Method: ChIP-seq peaks within 1 kb of the transcription start site, averaged over public experiments; at most 1,000 genes are listed

Genes ranked by mean peak score (1000):
TMEM230, PDZD9, PGLS, FAAP20, CDC73, MRPL34, KRT8, MTRNR2L8, KEAP1, ELF3, CX3CL1, NDUFV3, FADS2, FADS1, TINAGL1, COPZ2, H4C11, MAP2K3, NFE2L2, H4C12, H1-4, WDR27, C6orf120, MTRNR2L2, GPT,
RAP1GAP, ZFPM1, PRICKLE3, PLXNB3, SLC39A10, STX16, KIFC3, ZNF8, H2BC5, SLC25A45, DDIT4, H1-2, CRKL, SPATC1L, HERPUD1, HPN, POR, H3C2, SEC11A, ANPEP, FLOT1, BHLHE40, UHRF1, CRLS1, SELENOI,
ADGRF3, NGEF, NFATC2, CYTH1, H2BC21, H2AC21, H2AC20, ABCB10, CLIP2, POLR2H, CIAO2B, CES2, GALNT10, TLDC2, FLYWCH2, SP2, SYNGR2, TOLLIP, CERS6, LNPEP, SMPDL3A, OGG1, DEPTOR, TTI2, ADSS1,
ZBTB45, HDGF, TAFA3, FAABTP, EPM2A, PRR7, PGM1, TMEM9B, ZNF593, C1orf232, H2BC11, H2AC11, RNF144B, H2AC19, H2AC18, GPD1L, TP53I3, EIF1, CRELD1, NET1, SEPTIN7, WDR90, CUL7, SEC24A, FZD5,
SMIM24, S100A2, KAT2B, WDR24, CUEDC1, TBC1D23, NR0B2, KALRN, DLGAP4, GFOD2, H4C15, H4C14, TNS2, GPT2, DHRS4, TOM1L2, DRC3, SEC14L2, FOSL1, EEPD1, GADD45A, SRSF6, H2BC17, H2AC17, WDR45,
TDRD3, GALE, EPC2, CDHR2, PCK2, NRL, ADARB1, NDRG2, ARHGEF40, H4C3, GCN1, SHISA4, NUAK1, STK39, ERLN, LARP1B, PLCB1, STYXL1, PACSIN3, TCAIM, DNMT1, CDKN2C, PAQR4, LRP10, GPR137,
MCU, ANAPC11, ALYREF, SOX12, ANKRD65, SLC39A4, FUT4, TBC1D4, STAT5B, LSM2, SLC25A4, S100A4, MYLIP, FDPS, AKAP19, EGR1, IL11RA, ALDH18A1, ZC3H6, SNRPB, SLC41A3, TOMM22, ABHD12, SMOX, CDH1,
PPCDC, CFL2, PLD6, NAGA, CYREN, WWTR1, SDCBP, MEMO1, TRMT112, PRDX5, PTPRN2, NBEAL2, NIBAN2, TMEM184A, CCDC6, XTBD1, H4C5, B3GAT3, GAPDH, CNP, PROCA1, ARHGEF3, NUDT3, ABCG8, ABCG5,
CPQ, GOLIM4, SLC16A3, WDR73, BIRC5, GNAZ, BAD, CNNM4, CERK, PTK6, PDIA5, ACACA, MZT2A, FUT8, NOL3, SPRY4, TOP3B, VPS36, PITPNM1, ANKRD18A, ZC3H12D, METTL8, DCAF17, SSH3, SEC14L4,
ROM1, EML3, TOM1L1, MIPOL1, PPP1R13B, IQSEC3, UBR4, H2BC8, H2AC8, GPI, RSPH3, MRPL40, HIRA, TJP3, UBE2E1, DCK, PLK3, H3C3, ACTL10, FKBP5, ARHGEF39, H2BC12, H2AC12, TMEM242, MYO18A,
ECI1, CASC3, PCBD2, CD58, FAM53C, CDC25C, DDB2, BCAR1, FUCA1, VARS1, PHYH, ATAT1, SUGCT, MPLKIP, INKA2, APPL2, PAFAH1B1, TRAM2, SLC27A5, ZNF775, SMPD4, MZT2B, SLC25A20, IST1, PLEC,
COX5A, CCDC71L, LIX1L, NFE2L3, RAP2B, TJP2, ZBED4, SIRT4, STAT3, DFFB, CEP104, TRIM25, CDK5RAP3, CSRP1, SYT7, FOXN2, TSPAN9, DCAF10, ARHGAP4, INHBE, PARL, TEP1, DDX59, IKBKB, PLD1,
TOB1, ELMO2, H2BC13, H2AC13, MRPL58, SLC22A7, METTL9, MCCC2, CCDC88A, CERCAM, ODAD1, IFT88, TGM2, RAB36, HNRNPA2B1, CBX3, SURF4, CDK2AP1, KCNH2, EEF2K, UXS1, UROS, BCCIP, HAUS5, ING5,
FGGY, DARS1, TMEM138, CYB561A3, PUM1, ANKRD36, PNPLA2, MFAP3L, PLEKHG4, SULT2B1, PYCR1, H3-3B, PPP1R3C, ARHGAP26, STRBP, RGP1, GBA2, TMEM259, PHC3, STK10, STEAP3, ZNF212, SEPTIN9, ETV4, SCN9A,
XRN2, RIMBP3C, RIMBP3B, TANGO2, RGPD2, RGPD1, EIF2AK2, ST3GAL4, HGH1, EEF1A1, ACOT11, AVPI1, F5, LRMDA, SERPINA1, SLC38A10, ADK, CNPPD1, H3C4, AGMAT, SIAH2, MAPK14, UBE2L3, PKD1, VPS13D,
STX10, IER2, TTC13, HINT1, F2RL3, FBXO31, TMEM18, ZCWPW1, TREH, MEPCE, H2AX, SMARCAL1, SESN1, CEP57L1, SLC25A15, NQO2, ATP1B1, COG2, SEMA4B, MAP1LC3B, CHST13, SLC3A2, STARD9, HID1, STIM1,
AP3S1, CHPF, MARCHF7, IL7, ACCS, DNAJB4, ASNS, HIP1, RIMBP3, MOGAT1, NUCKS1, NCEH1, BIRC3, ATXN7, FBXO42, PLSCR3, PSMD3, POLDIP3, MAP3K5, SEC23A, H2BC14, H2AC14, CRYM, NMB, DAGLA,
ATP7B, ALG11, ZBTB26, EHD4, LDHD, PEX3, ADAT2, DENND4B, ATP8B2, MTRNR2L9, DNM1L, TIAM2, CLU, HCRT, CARD19, PGC, EIF4G2, SPRYD3, TGFA, SNRNP70, MAP2K2, ZNF764, DISP2, NETO2, THRB,
IER3, ZBTB18, ZNF672, SMDT1, GSE1, CRCP, PTMA, ARRB1, LIME1, SLC45A4, TMEM263, PTPN23, FBXO4, RFX5, WDR18, POGK, COL11A2, C11orf24, STOM, MAVS, NDUFAF1, TNS1, COX14, LRRFIP2, SNX5,
MGME1, LCAT, MRPL19, LTBR, HSPA1B, ANGPTL8, TMSB10, REXO5, PMS1, ORMDL1, ERI2, EIF4EBP1, UBE2S, PLS1, HBQ1, KIF1C, P2RX6, COMTD1, XYLB, CAST, STX18, SPHK1, RAB26, E2F2, LRRC59,
FRAT1, ADORA2B, NAA16, MTRF1, RBP4, GRSF1, RPL5, SQSTM1, MKRN2, DSTYK, SCMH1, TMTC2, ZBTB7A, MST1R, B2M, ZNF395, DONSON, LYPLAL1, UCK1, MYBPHL, DUS4L-BCAP29, DUS4L, COG5, CEP135, TSPO,
UBALD1, GLIS2, MXD1, PPP6R1, DDX17, SRI, ZNF512B, SLC38A1, SIGMAR1, PARP10, C16orf95, UNC13A, TJAP1, TIPE1, ADPGK, UCN2, HSD17B1, CIMIP2C, CHADL, NRBF2, TDG, AARS2, NLRX1, EPOP, LRRC3,
VAMP5, UBE2D3, PELATON, CORO6, SRD5A3, DYNLT2, ERMARD, ANKRD36C, LRFN4, WDR97, GLRX2, ST3GAL5, ABTB2, EEIG1, TAP1, PSMB9, CITED2, MLKL, AP3M1, UBE2E3, H3C15, H3C14, CSPP1, BCL7B, HMG20B,
CARD9, MIA2, MAN1C1, H2BC4, H2AC6, SH3GLB2, SOAT1, RORC, RABGGTA, ZBTB35, PCDH1, FGFR2, DDX19B, B3GNT2, PEX26, SIRT5, NELFA, PTP4A1, SH3BP5, REV3L, MSX1, TMEM120A, PNMT, ZNF425, ZNF398,
ANXA11, MVB12A, FAM43B, FUS, LGI3, GSR, SLC23A1, PCYT2, PALS1, MVB12B, TOP2B, CHCHD10, SLC46A1, EIF2D, MOCOS, CHAC1, SLC4A7, SLC25A25, NAIF1, TEX261, IRF1, HLCS, CDC42, ZNF33A, IL18R1,
ABRAXAS2, CTU1, ANKRD63, SUN2, MTRR, GPER1, FASTKD3, NR1H3, MTG1, ACP2, AKAP9, AJM1, TFRC, ASPHD1, NUBP1, SRSF2, MFSD11, DUSP1, NAGLU, ZNF771, GATA4, DDHD2, CAPN7, QNG1, MOV10L1,
ELMO3, ARHGAP22, ZNF34, SRP9, NEK6, DRG2, UBE2J1, TAS1R1, NOL9, NEU4, CACUL1, YWHAQ, CPPED1, SLC34A3, DORIP1, PNP, TWF2, ST3GAL1, CLCN2, HEXIM2, ZNF860, OSBPL10, TACC1, ANKRD36B, PPP3CB,
STAG1, TPGS1, LIMS1, SLC25A22, UBC, PRR14, PRODH2, TEAD4, LRP11, SP3, MAD2L2, ELL2, ADAP1, PLPBP, MED23, CHCHD3, TNFRSF12A, PRKRA, PJVK, PDLIM2, PARP16, ST6GALNAC2, NIPSNAP1, UQCC1, LATS1,
MSI2, ACTB, PKLR, DCBLD1, ACY1, FGFR4, C1orf56, ATXN2L, LARP1, MXI1, IHH, H3C13, TUBG2, ERGIC1, SPG11, MAB21L4, ROBO3, ZHX2, PPP1R14B, ZDHHC14, GINS1, NAALADL1, CDKN2AIP, HS6ST1, ACTR2,
RHOF, ELOVL1, ADAR, PDK4, GNPNAT1, DHRS13, TOB2, MACO1, HSP90AB1, SORD, ITPRIPL2, ARHGAP39, KCTD7, ICE2, MTHFD2L, B3GNT3, SLC25A37, RPS6KA4, SMIM13, PREP, PRDX1, NRF1, CAPZA2, C1QTNF5, RPL10A,
SLC16A1, MAN2C1, E2F3, RFC2, UGCG, NUP214, ZNF485, MSH6, GSAP, XKR8, TRIM47, TMEM63B, MRPL14, SPOUT1, LENG9, VSNL1, MOB3A, IZUMO4, TAF9, RAD17, AK6, PRRT1, PPT2, TRIM26, SATB2,
KANSL1, GATAD2A, GBE1, TAGLN2, KLC2, CIZ1, NBPF1, PCSK6, MBTPS1, GDPGP1, CIB1, GATA2, SOD2, NTSR2, EBPL, TRIM27, ZMYND8, TUT1, SLC33A2, IMPDH1, COMT, QTRT1, PRSS21, H2BC18, CUTC,
COX15, TRIM15, TUBG1, RETREG3, SNTA1, SLC2A9, ARHGEF11, NNMT, NOC3L, IRF9, HIF3A, CNKSR1, H4C2, TADA2A, SNURF, SNRPN, SLC11A2, CSF1, ATP6V0E2, C1orf53, CHAMP1, HOGA1, TMT1B, ATF4, AGT,
SOD1, RIPOR1, DDX1, LITAF, SLC39A7, RXRB, ZKSCAN2, RILP, FERMT1, EPS8L2, CASD1, ZNF219, SIAH1, ABCC6, WTAP, UGGT1, MSMO1, AFF1, LMTK1, LIMD1, ENTREP3, MMP15, RIOX2, POLD4, MLLT10,
ECHDC2, VKORC1, CSE1L, HMOX1, PLK1, NFIA, GPAT3, MOB4, ACSS1, STK4, MBD3, RXFP4, EPDR1, RTL10, PABPC4, GNB1L, P4HA1, SLC24A1, MTF2, LRRC61, INTS14, CCDC88C, ACTR3C, PHC2, PLLP,
NFE2L1, DRAM2, CEPT1, TTC17, MACIR, LINC02210-CRHR1, SLC35A3, PEG3, L3MBTL1, GCFC2, ARHGAP23, ZNF740, MTMR4, CSAD, LIN7A, H2BC15, H2AC15, CORO1C, UCKL1, MPC1, ERAP1, ABCB6, COG6, TYMSOS, TYMS,
DMTN, HSD3B7, AMACR, TAF15, NQO1, DNMT3A, BLCAP, PTK7, PRSS27, DUSP28, ANKMY1, ZFP36, IGSF8, IGF2BP3, SRCAP, LOC730183, HEBP2, CDC42BPG, NFATC4, FAM20B, TRMT44, GRPEL1, ACOX3, HEY1, GJB1,
EVPL, GRB7, SACK1G, ZBTB9, POLR3H, AP1M1, AMMECR1L, ZNF232, RPS27L, PGRMC2, KAZALD1, HPCAL1, ZCCHC3, SLC17A9, LRRC56, SGMS1, GMFB, SARS2, MRPS12, CPSF4L, ZNF580, PLEKHO2, H4C8, NAA40, SAC3D1,
PIP4K2B, BAG6, SSBP3, DEAF1, WDR4, DDX50, PLIN2, HDAC11, KCTD2, ATP5PD, PRR5, SNTB1, FNDC3A, SLC7A6OS, RNF13, PRMT7, UBL7, LRATD2, TMEM217, TBC1D22B, FEM1B, TAF1C, SGMS2, RHOB, COX18,
PIK3R1, IRF2BPL, HDAC10, TRIM8, SRC, CDC14B, ACBD4, PDP2, ARHGAP12, CCNL1, IL22RA1, WDR74, CHKA, ORM1, GLTPD2, TUBB2A, PLEKHM3, CYP51A1, RPS3, ADCK1, SULT1A4, SULT1A3, TMEM86B, ZCCHC14, FAM177A1
